Organism: Homo sapiens
Source: Harmonizome dataset TargetScan Predicted Conserved microRNA Targets
Set type: microRNA
Association: target gene-microRNA associations predicted using conserved miRNA seed sequences
Measurement: association by computational motif search

Genes (206):
NOG TYW3 SESN2 PNMA1 LSM11 CYTIP BTBD3 PHF21A COPS2 SSR1 WDR1 INVS TENM4 LIN9 ORMDL1 PDS5A PAX3 ETV5 TMEM255A LMNB1 KPNA3 RAPGEF2 CLDN22 ANKHD1-EIF4EBP3 C8orf33
CDH2 EFR3B HDHD2 ZFAND6 IKZF2 TLR4 WDR48 ZNF740 RND2 MN1 TTC33 SERTM1 EHMT1 SOWAHC EIF3J STRIP2 AMER1 BCL2L1 ANK2 AMER2 AFF3 HNRNPA3 TAF4B GABRA1 ST3GAL5
PHKA2 VEGFA MBOAT1 LMO7 WASF3 KCNA4 WSB2 HMGB2 NDN FAM222A PKD2 PRRC2B IRF2BP2 ZC3H10 MTF2 NLK ZIC1 PCBP2 GPBP1 ARL5B MEIS1 CPT1A TCF7L2 CBLL1 RNF169
CXADR ABHD13 WNK3 FOS BLID EIF4G3 UBN2 DTHD1 CDKN3 PURB VGLL4 SDK1 KLHL20 ORAI2 SRSF2 FURIN AFDN SSH2 SOCS6 H3-3B FBXO28 MAGI2 DDX5 KPNA4 LHFPL4
MPZL1 LUC7L3 OPCML MAP4K4 GATAD2A RPRD1A ABI1 CTBP2 DENND11 SRSF3 FAM76A SOCS1 SLC25A1 BAZ2A ANKRD12 CUL4B VCF1 SRSF8 ADAM12 TEAD1 MEGF11 SLC44A5 RBM33 APH1A BNC1
THSD7A MAP3K20 DLX2 RAB11A BRPF1 NTNG1 PRPF40B CSDE1 CEP350 SLC38A4 C11orf87 LPCAT3 PABPC1L2B PABPC1L2A TCEANC2 SNX6 HAO1 NCOR1 P2RY4 USP7 EML1 LIN54 PISD TRIM3 QKI
FBXL20 C11orf68 ATP2A2 NMNAT2 ZNF827 HTR2C SPTBN1 ZNF618 SMAD4 FGD4 RERE ATXN7L3 TRAF6 MON2 ZFHX4 KCMF1 MLLT6 PXMP4 UBE2H PNMA2 PHIP RALBP1 DCAF17 METTL8 UNK
ANKH DDX3X PRPF40A TACC1 CPEB2 ABL2 ZNF516 DNAJC15 BRWD3 GAB3 ZC3HAV1 RAB14 VCP ETV1 TARDBP CCNL2 SLC2A1 MAF DCP1A PBRM1 ZFAND3 TANC2 MAPK1 INO80D TNNI1
VANGL1 BTBD9 DSTYK NAV1 RELT PPARGC1B

Set: hsa-miR-4793-3p
Link: http://www.targetscan.org/cgi-bin/targetscan/vert_70/targetscan.cgi?mirg=hsa-miR-4793-3p
